ZNF277 (zinc finger protein 277)
Homo sapiens, ChEA3 tissue library, osteoblast

Content: genes co-expressed with the factor in samples of this tissue

Co-expressed genes (300):
H2AC11, H2AC8, AP002962.1, H2BC7, RP11-705C15.2, H3C15, H3C14, EFCAB5, RP11-8L18.2, SPATA7, DNAH14, H3C10, AMN1, RP11-226E21.4, H3C13, H2AC6, ACSM2B, RP4-597J3.1, PCCA, SPAG16, H1-2, MRPS30, FNTA, RGS9, CEP70,
DNAI4, H3C11, ANKAR, NRSN1, SUZ12P1, ACAP1, SPATA6L, BMP2KL, H2BC8, H2BC17, INMT, H3C2, NOA1, H4C14, H4C8, H4C11, H4C1, ZNF250, C6orf163, H3C3, GLRX5, PEAK3, H2AC19, RP11-123C21.3, RP11-709A23.2,
AP004289.1, TAS2R18P, CCNG1, CCDC169, ZNF426, LYPLAL1, H3C1, RP11-437B10.1, APOL4, SLC22A25, H2AC13, H2AC12, RPS15AP6, IRAK1BP1, H4C3, SPCS1, Z97634.3, HECA, TRAPPC3L, H2BC15, APLF, ITPRID1, ZNF626, H2BC14, H3C7,
ZNF394, UGT1A1, PHF3, RP11-160A9.3, ASPA, H2AC16, GTPBP10, SACK1A, LHFPL5, H1-3, PPP1R26P1, ZNF563, PPEF2, KLHL24, H2AC17, PPM1D, ZNF543, H2BC4, POLR2M, H2BC3, RP1-34B20.21, RP11-551L14.4, H2AC14, H3C12, H4C16,
RP11-24B13.2, CCDC66, AKIP1, SMAD2, RP11-507M3.1, ANKRD30BL, RP5-864K19.6, ZFAND1, ADAM32, CTD-2370N5.3, EVI2A, PLLP, ACSM3, ALDH6A1, H1-4, H4C6, RP11-330C7.3, MARCKSL1P2, GLRA3, TPH2, RP11-697N18.1, B4GALNT2, CD6, DLEU1, TSHZ2,
RP11-44D5.1, ZNF557, TSPAN19, FRG1HP, HSPA8P19, TPRG1, ZSWIM1, CREBRF, ELP2, ZNF121, YIPF4, TEX9, SAMD13, BAZ2B, MPV17L, TBC1D32, RP11-33B1.1, SLC2A3P4, GIMAP2, SLC24A2, NUDT6, SLC28A2, CEP162, ZNRF2, GPR18,
ZNF141, MEGF11, HMGB1P23, MAPK9, AGO3, SLC25A51, CIAO2AP1, ZNF506, ANGPTL3, RP11-1023L17.1, RP11-384L8.2, ZFP14, EID3, ACSM5, CIBAR1, STK17B, RGSL1, HYKK, TBL1XR1, EML6, ZNF429, RP11-578F21.1, SLC1A6, H2BC21, DNM1P51,
RP11-320P11.1, PLCG2, NXNL2, ABCA10, CFAP69, LRRC19, RP11-453N18.1, RP11-467I20.4, NOTCH2NLA, FAM204A, MAGI2, H4C5, ELOA3P, ERVW-1, RIMBP3C, MDM2, EPC1, PTCH2, FCRL5, ETF1P2, FGGY, ZNF442, PARD3, MKRN5P, CLLU1,
POU5F2, RP11-386I23.1, SPATA17, EIF3E, RP3-472M2.2, CDHR3, CTD-2540L5.9, H2AC21, DPY19L2P3, RP11-106E7.1, RB1CC1, CTB-159G17.4, IL7, GPR137C, SFT2D2, USH2A, DIP2C-AS1, RSRC1, ZNF765, RP3-449O17.1, DPH6, RP11-176H8.1, BEST3, H1-5, FBXO15,
PPP1R2, STXBP4, RP11-749H20.3, SCAI, FAM227B, OMG, KRABD5, ICA1L, ZNF814, ZNF451, EIF4B, EFCAB12, AP000769.1, H2AC15, ZNF8, RP1-102G20.4, B3GAT1, SLCO4C1, AC005086.3, H4C2, RP11-1J11.1, PARD6B, TCP11L2, SLC35E2A, SLC25A47P1,
FMO3, REPS2, TIGD1, SLC3A1, CNTLN, PTEN, RP1-27C22.1, DELEC1, METTL8, H2BC13, TOR1AIP2, RP11-9J18.1, ATE1, H4C4, CSPG4P11, ABHD1, ANKRD20A19P, UBE3D, H2BC5, AC007327.6, ELOBP4, TYW5, KLF4P1, AP3B2, BSPRY,
HSBP1P1, RP11-288K12.1, RP11-106D4.3, CTD-2008O4.1, ARHGAP15, ZNF430, CHCHD4P5, RP11-277I20.2, KCND2, RP4-777G9.1, ADH4, RAB37, RP11-3K24.3, HLA-Z, RP11-2H8.4, STON2, CAMLG, RP11-410C4.2, SAR1B, LRIG2, GOLGA2P5, USP3, NFU1P2, GSTO2, TRAPPC2P2
